Organism: Schizosaccharomyces pombe
Source: PomBase single-locus phenotype annotations

Genes whose perturbation gives this phenotype (11):
- cdc11 (SIN component scaffold protein cdc11): cdc11-119 (unknown, Not assayed or wild type, microscopy) PMID:15957215
- cdc12 (cytokinetic formin Cdc12): cdc12(FH1FH2-2) (partial_amino_acid_deletion, Overexpression, cell growth assay) PMID:12796476
- cdc4 (myosin II light chain cdc4): cdc4-377 (unknown, Not assayed or wild type, microscopy) PMID:8834798
- cdc8 (tropomyosin): cdc8-110 (amino_acid_mutation, Not assayed or wild type, microscopy) PMID:17452625; cdc8-ts (unknown, Not assayed or wild type, microscopy) PMID:9765059
- etd1 (Spg1-binding protein Etd1): etd1-1 (unknown, Not assayed or wild type, microscopy) PMID:7845361; etd1-1 (unknown, Not assayed or wild type, microscopy) PMID:15933715; etd1delta (deletion, cell growth assay) PMID:19736319
- myo2 (myosin II heavy chain myo2): myo2delta (deletion, microscopy) PMID:16148042; myo2(myp2-Head) (fusion_or_chimera, Not assayed or wild type, microscopy) PMID:16148042; myo2(myp2-Tail) (fusion_or_chimera, Not assayed or wild type, microscopy) PMID:16148042
- nak1 (PAK-like kinase Nak1): nak1-orb6 (fusion_or_chimera, Ectopic, microscopy) PMID:20805322
- rng2 (IQ motif containing GTPase activating protein): rng2-D5 (amino_acid_mutation, Not assayed or wild type, microscopy) PMID:9635188
- sid1 (PAK-like GC kinase Sid1): sid1delta (deletion, cell growth assay) PMID:10775265
- skb15 (p21-activated protein kinase inhibitor Skb15): skb15+ (wild_type, Overexpression, microscopy) PMID:11389855
- wos2 (p23 chaperone protein wos2): wos2+ (wild_type, Overexpression, microscopy) PMID:10581266

Further genes annotated to more specific terms (19):
- bgs1 (primary septum and spore wall linear 1,3-beta-glucan synthase catalytic subunit Bgs1)
- byr4 (two-component GAP Byr4)
- cdc14 (SIN component Cdc14)
- cdc15 (F-BAR domain protein Cdc15)
- cdc3 (profilin)
- cdc7 (serine/threonine protein kinase SIN pathway Cdc7)
- fim1 (fimbrin)
- imp2 (F-BAR domain protein Imp2)
- mob1 (Sid2-Mob1 kinase complex regulatory subunit Mob1)
- mpg1 (mannose-1-phosphate guanyltransferase Mpg1)
- plo1 (Polo kinase Plo1)
- ppc89 (protein Ppc89)
- rng3 (UCS-domain protein Rng3)
- sec10 (exocyst complex subunit Sec10)
- sec6 (exocyst complex subunit Exo3)
- sec8 (exocyst complex subunit Exo4)
- sid2 (serine/threonine protein kinase (NDR family) Sid2)
- sid4 (SIN component scaffold protein Sid4)
- spg1 (GTPase Spg1)

Phenotype: inviable elongated multinucleate vegetative cell
A cell morphology phenotype in which a vegetative cell is inviable, is elongated, and contains more than one nucleus apiece.
Identifier: FYPO:0001493
Synonyms: elongated inviable multinucleate cell during vegetative growth; elongated multinucleate inviable vegetative cell; lethal; elongated multinucleate vegetative cell
Parent terms: is a elongated multinucleate vegetative cell; is a inviable elongated vegetative cell
Child terms with annotated genes: inviable elongated multinucleate aseptate vegetative cell (18); inviable elongated multinucleate vegetative cell with abnormal septum morphology (5); inviable after spore germination, without cell division, multinucleate cell with elongated germ tube (3); inviable after spore germination, without cell division, elongated multinucleate cell (6); inviable elongated tetranucleate triseptate vegetative cell, single septa between nuclei (4)
